Organism: Mus musculus
Source: miEAA, miRTarBase mature

microRNAs (7):
- mmu-miR-543-3p
- mmu-miR-30d-5p
- mmu-miR-30b-5p
- mmu-miR-30a-5p
- mmu-miR-30e-5p
- mmu-miR-30c-5p
- mmu-miR-384-5p

microRNA set: Ing1
